# ZNF750 (zinc finger protein 750)

Organism: Homo sapiens
Source: ChEA3, ReMap ChIP-seq library
Content: genes near the strongest ChIP-seq peaks of the factor, merged over experiments

Putative targets (1454):
EEF1G, MIR6747, AHNAK, DNAJB1, MIR639, SPRR4, TUT1, AFAP1L1, DAZAP1, MIR4309, GPR137, LINC02323, PIEZO1, HOXC9, SCAMP2, GAMT, LINC01527, ABCC5, MIR196A2, HOXC-AS2, HOXC6, C15orf62, HOXC-AS3, HOXC10, MTA2,
MPI, HOXC-AS1, CIC, TSPAN14, CDK4, CASTOR1, MARCHF9, TECR, ZNF133, ECH1, CYP27B1, LINC02251, GCHFR, MIR6827, EEF1AKMT3, FOS, BAD, PBXIP1, METTL1, HNRNPL, SH3PXD2A-AS1, HM13-AS1, RNU6-384P, MIR4674, NALT1,
SLC37A2, NOTCH1, ABCC5-AS1, CAPNS1, PYGO2, GRHL3, RN7SL397P, HOTAIR, SERPINB2, PEDS1-UBE2V1, NECTIN4, PEDS1, HOXC8, PLCB3, RN7SL762P, PLEC, SDC4, S100A12, ERF, SPRR1A, DUOXA1, DUOX1, SOX7, MOGS, WBP1,
FKBP1A, TKT, MIR6869, DCTPP1, HOXC11, EPHA2, HACL2, PPP1R14B, DDA1, EVPL, TBC1D10A, S100A9, ABHD8, NIBAN2, INO80B-WBP1, CNIH1, INO80B, HR, ZNF575, KLHDC9, MIR23A, MIR27A, MIR24-2, SHC1, RMDN3,
ZNF771, CKS1B, SURF2, SURF1, HTR3D, NDEL1, SNORA80C, ETHE1, SNORD24, SNORD36B, SNORD36A, SNORD36C, RPL7A, PDGFB, MRPL34, MED22, KCNK4, RABGGTA, MIR3972, RN7SKP74, MIR4258, PGD, TGM1, CDK2, CAVIN1,
FLNB, PLLP, AMOTL2, NEURL2, RNU2-56P, CTSA, EPAS1, MRPL53, ESYT1, ZC3H10, AGAP2, ACTN4, MARVELD1, FAM219B, RPL41, PMVK, UBC, RNF222, UNC13D, IQCJ-SCHIP1-AS1, ELL, RP1L1, SEPTIN1, ROM1, SPATA25,
ARHGAP30, BCL7A, CDT1, TRMT44, TSFM, ADORA2B, MIR5787, CALM1, HOXC4, REEP4, LRRC45, RCCD1, MIR6789, ASAP2, SF3A2, SEMA3B-AS1, SEMA3B, CENPX, ANKRD9, EML3, HM13, CSNK1E, MIR1227, CDC42EP1, SFN,
ITPR3, TINF2, LASP1, RNU6-782P, PLEKHJ1, EXOSC7, MIR5188, FKBP2, PKP1, ACP2, LINC01303, RNU6-563P, GNAI2, NR1H3, GSK3A, MIR7111, ZDHHC3, TNS4, ZSWIM1, ENDOU, PADI3, MT4, TCHP, ESPL1, ACOX3,
TCP1, MRPL18, IGFL1, ACAP3, ERN1, MFSD2A, PUSL1, SMG5, TMEM79, TMBIM1, RPL10A, USHBP1, SFT2D1, BTG2, SLC39A2, CFAP45, MIR661, MIR6872, MIR4259, BTG2-DT, CATSPERZ, LINC00963, RECQL4, GMFB, NOXO1,
GFER, LRRC14, FKBP8, TAGLN2, RNU6-497P, LINC00504, KRT28, MYO18A, SSH3, UQCRHL, MT-TG, MT-ND3, ANKLE1, MT-TR, MT-ND4L, MT-CO3, HDDC3, MT-ND4, SNORA29, LRRC1, GRINA, MCOLN1, MT-ATP6, KXD1, MT-ATP8,
MT-TK, MT-TH, MT-CO2, MT-TS2, MT-TL2, MT-TD, MT-TS1, MT-ND5, CDC42BPG, PHLDB3, LINC01907, PYM1, KCTD15, MIR6727, RAC3, SLC33A2, GID8, ANAPC11, MAZ, BIK, DIDO1, MT-CO1, MT-TY, UBL3, MT-TC,
MT-TN, MT-TA, MT-TW, TSPAN31, RNU6ATAC7P, S100A8, ALYREF, LINC02874, LINC00592, RNU6-487P, WBP2, DLGAP1-AS2, MT-ND2, MT-TM, MT-TQ, MT-TI, CYB5D1, PA2G4, ULK1, KRT10-AS1, SYNGR3, NANOS3, ACOT7, FLAD1, MT-ND1,
MT-TL1, LSMEM2, HSPB1, ZNHIT2, TM7SF2, CSTB, ITPRIP, BAIAP2, TMEM88, MIR4725, BFSP1, ESRRA, GLTP, ZDHHC21, SLC27A4, MIR365B, DMKN, UNC45A, RXFP4, NUDT18, PNPLA6, MIR4728, SFR1, MIEN1, TEAD3,
BAIAP2-DT, SEPHS2, MRPL49, PMEL, LIPE-AS1, NEDD8, PRRT2, ITGA6, MT-ND6, GMPR2, GRAMD2A, NEDD8-MDP1, MT-TE, FAU, MT-CYB, CPA4, RTKN, LINC01269, SBSN, DSTN, ID1, COX7A1, RNU6-608P, SLC19A2, SNORA20,
RN7SKP145, EPB41L4B, ETV4, ABLIM3, LINC00336, RN7SL14P, KLK9, LGALS4, IFRD2, UBE2V1, MIR193A, RMND5B, SYS1, LIPM, MT-RNR2, SMAD3, MT-TV, KDM6B, KYAT1, LRRC8A, ECE1, VAMP1, EHF, ZNF358, LINC02130,
PLA2G15, PCAT1, DHRS1, LRATD2, RAB5B, NOP9, SPRR3, RPL26, TTC31, CCDC69, SLC61A1, JADE1, CCDC142, SURF6, AP2S1, SLC48A1, MT-TT, METTL17, FBXL18, DEDD2, ZNF526, RALB, MT-TP, GADD45B, TBL3,
PGLYRP4, TRUB2, GJC2, MT-RNR1, COQ4, INO80C, SNAI1, MT-TF, KLF16, SYS1-DBNDD2, DLX2-DT, DLX2, PDXK, SNORA57, UQCC3, CSKMT, NCOA3, NPB, C11orf98, SEMA4C, KRT10, MIR3139, CNFN, NKPD1, LBHD1,
ATG7, ESRP2, EFNA3, IER2, STX10, VDAC1, MIR6513, GAB1, JMJD7-PLA2G4B, JMJD7, IFI30, SNHG25, SNORD104, GRB7, SNORA50C, MIR3193, LRRC24, DCXR, LINC01273, PRC1-AS1, PPRC1, CDH3, RPS15, PSMG4, RNU6-961P,
RIN1, SORL1, FOXC1, TUBB2B, GSK3B, BHLHE40-AS1, LINC01819, HDAC5, LDB1, TENT5A, LINC00899, HERC3, METTL27, DYNLT4, NF2, RN7SL140P, BTBD19, SURF4, SH3PXD2A, PAGR1, PLEKHG6, STKLD1, ITPA, KLK8, ST14,
SOD2-OT1, B4GALT4, PRR34-AS1, FLYWCH2, MIRLET7BHG, NDUFS7, DLGAP1-AS1, B4GALT1-AS1, INTS11, CPTP, IFFO2, MIR3174, PRR34, RNF151, MAEA, RAB35, TRIP6, SNORA70E, MYCL, GPR15LG, MIR6875, CHMP1B-AS1, RPL23, TMCO6, KHDC4,
TUBG1, LINC00324, NRSN2-AS1, MIR5689HG, CTIF, BHLHE40, ATP12A, MIR6726, LLGL2, ACAT2, B4GALT1, MIR760, WDR37, EHD1, LTB4R2, RNU6-1105P, ANKRD13D, KLK5, DDRGK1, CENPS-CORT, C8orf82, NAA80, NDUFA2, IK, MIR3655,
TRIB3, MIR6088, HYAL3, CDCP1, SPRR2D, RETREG3, BRMS1, SNORA78, CENPS, IDI1, SNHG9, BCAR3, RPS2, NRSN2, PLK3, GPT, LINC00518, UPP1, MIR6751, KLK10, PIK3R2, MLLT11, NDOR1, TMEM203, TPD52L2,
DGKA, LINC02453, MIR3619, FANCE, PADI4, ARHGDIA, UBXN1, COX8A, MON1A, P2RY2, TRAF4, RNF19B, RNU6-1013P, SNORA64, LINC01775, GAPDHS, KAT2B, B4GAT1, MIR6887, TRIM47, SNORA10, TPRN, SNORA21, GAPDH, ABHD17A,
TMEM246-AS1, KIF22, LSM10, STK40, PNLDC1, CHMP1B, MIR6773, CD14, LINC02004, OSM, RNU7-103P, EHD2, CHD9, UBA52, ACSL3, SPRR1B, FXYD1, RNU6-140P, SLC7A6, RN7SL619P, SRRT, TMEM129, ZNF57, TACC3, F2RL1,
IRF6, IGSF9, MIR1204, RHOV, MIR6738, HMGA1, DLX4, OTUB1, TFAP2A, VEGFB, SLC17A9, HEXIM1, RAD9A, SERPINB13, RNU6-588P, B3GAT3, PDGFRA, MRPL12, SYVN1, KRT7, LGI4, MT3, JUN-DT, SLC10A6, TLCD3A,
CYBA, NDUFB10, PPP1R15B, TAS1R3, FXYD7, SRSF9, DYNLL1, PVT1, SLC47A2, DPP4, PLA2G4B, SLC5A1, TTLL1, MSMP, JUN, PLSCR3, SPTBN2, TENT5B, IFRD1, CD9, HES2, MIR4296, IL1R2, SNORA21B, FGFR2,
ESPN, B9D2, TAPBPL, AVPI1, DLX3, ASCL2, SLC22A5, ANKRD39, MIR3936HG, CD27-AS1, ANKRD23, ZNF48, MIR3150BHG, AGFG2, RBM6, MIR3150B, AURKB, ATF4, PRR15L, CIDEB, RN7SL12P, ABAT, LTB4R, MSL1, LINC01229,
GNB1L, C1orf56, RNU7-70P, RTL10, TRAPPC6A, APRT, ANXA3, CELSR2, RNF208, SARS1, ADCY6, HDHD3, AMH, ABHD16B, ERRFI1, RNU6-45P, C12orf43, LDHAL6B, COL17A1, FLVCR2, MIR181C, PICSAR, MRFAP1L1, GLI3, GUK1,
MYCBPAP, MIR3936, DDX59, MIR205HG, LRRC20, MVP, PRR19, HERPUD2, FOXCUT, MIR181D, NAXD, TPPP2, P2RY6, FAM89A, LINC01348, BLOC1S3, ETNK2, ERLNC1, INTS5, MIR1182, ZNF710, MIR6717, GLMP, ADAMTS4, COL21A1,
S100P, IBA57-DT, CLMB, TRMT112, PRDX5, DDX47, SNAPC4, PLEKHG3, NXF1, AGBL5-AS1, CALML3-AS1, CRYAB, POLR2I, TNFAIP1, IFT20, DUOX2, TMEM63A, RNU6-1313P, RPL3L, RGP1, DUOXA2, GBA2, ADGRA3, MIR4651, TMEM256-PLSCR3,
TLCD1, TMEM256, MCAT, IBA57, RNU6-900P, IGF2R, MIR205, MAFK, LAMA5, LINC01132, KLK11, MIR612, SLC25A10, LENEP, STX1A, KLF9, FEM1C, IL1A, TRIT1, SH3TC2-DT, IRX3, SH3TC2, ACTB, KRABD2, RNU4-27P,
RANGAP1, MIR192, NDUFS2, LINC01058, NLGN2, RNA5SP96, RNU6-1216P, EIF4A2, TET3, AP1AR, MIR5689, MIR6835, FOXQ1, OST4, EMILIN1, ARMC7, SERPINB6, PPP4C, MIR4321, KRTDAP, DUSP7, SRMS, LYNX1-SLURP2, LYNX1, SGCA,
HOXC5, RPS21, MIR194-2, LGALS7B, FNDC11, ZNF385A, MIR4284, TRIM8, CALML3, RNU6-147P, RNU4ATAC14P, RN7SKP69, ST7L, NOTCH3, MIR584, LAMB1, SYDE1, MIR200CHG, VPS53, LY6D, BAHCC1, PGAM1, MAPK8IP3, RPS19BP1, ZC3H12A,
CTNNBIP1, SLBP, HRC, RRP12, MIR200C, CYSRT1, LITATS1, RN7SL416P, MIR141, DIXDC1, BEST4, KLK6, KRT14, AGBL5-IT1, MIR6732, BLOC1S4, ZSWIM4, LRRN4CL, RN7SL499P, RUFY3, C11orf52, ARID5A, KRT80, LINC01342, TRPM4,
TBCB, TGFB1, LINC02481, MB, RNA5SP351, TMPO, LINC01634, RN7SL441P, RNU6-784P, ALG3, NEK8, REXO1, RNU6-131P, KRT5, EEF1AKMT4-ECE2, MIR1224, PAFAH1B3, GJB3, LINC01353, UPK2, BTBD2, GEMIN4, ELL3, PPP1R26-AS1, HEXIM2,
ZNF598, TJAP1, DNASE1L3, PDYN-AS1, RNU6-520P, ABALON, NPW, TRIM33, RNF145, BCL9L, SERF2, IGFL2-AS1, MIR6514, SCARNA12, MINCR, ULK3, SNORD2, PPP1R26, MIR615, ATG16L2, CAPZA1, SFTPC, SNORA14A, FBXL16, TNK1,
MIR2116, EFNA4, KLK7, SLC16A1-AS1, CHMP1A, RNU6-993P, SPATA33, RNA5SP44, PRSS22, BTC, SLC16A1, RNU5E-6P, H4C8, LGI3, ZP4, GANAB, MIR4519, TMPO-AS1, APC2, MIR762HG, SYF2, LMNB2, PRR14, MRPL51, SERTAD3,
CD44, TFRC, PMPCA, TOB1, NCAPD2, METRN, ENTR1, SPRR2A, TMEM223, RNF224, HSPB2-C11orf52, KHK, FOXF2-DT, SLURP2, CER1, RNASE13, H1-0, CENPT, OGG1, HSPB2, RNU6-917P, ASB6, IL17C, GNG12, MRTFA,
DGUOK-AS1, CBX4, NEAT1, RNU4-80P, RNU6-244P, SSNA1, IL34, RPL13A, PSMC3IP, ZC2HC1C, PIGO, SIAH2, TRNP1, MIR762, FXYD3, GNG12-AS1, ANAPC2, PNKD, TRIP10, STOML2, WDR27, SLC25A29, C6orf120, P4HB, AP3D1,
SLC2A4, REN, BCL7C, SNORD32A, C19orf53, IKBKE, SNORD4B, ERBB3, PHB2, GJB4, KMT2A, AAMP, VMAC, PFKFB3, EMG1, ELF1, GPR108, SNORD33, SP6, RN7SL219P, SIAH2-AS1, WBP4, RNU6-1113P, SNORD42A, NDUFA11,
YBX2, FXYD5, SNORD34, MICAL3, DFFA, TSPO, PTPRF, KRT16, VHLL, PTPN23, NUTF2, DOT1L, SNORD35A, SLC25A13, RN7SL265P, PEX14, CEBPB, RNU6-1138P, FAM47E, CTF1, MDP1, SCARB2, PLCD3, VOPP1, CAPNS2,
MLXIP, MPRIP-AS1, RAB31, ZDHHC18, CEBPB-AS1, LINC00887, RPS11, MIR6748, HSD3B7, MYL11, TMEM91, RNU7-97P, IER5, CDC42SE1, MIR345, ACBD4, EXOSC1, LURAP1L, ZDHHC16, PPP3CA, LYSMD1, MIR6791, RNU6-971P, LINC00165, H2BC10,
LGALS2, ITPKB, COTL1, NHP2, IMP3, SNORD4A, MIR194-2HG, DEGS1, SH3TC1, GABARAPL1, TSEN54, BLVRA, CAPN2, MKNK2, KRT6A, BCL2L1, HMGN4, SYPL1, TMEM97, GABPB2, BICDL3P, NRL, ALDOA, GTF3A, DCAF11,
LINC01354, CDKN2AIP, FAT1, LINC01679, C9orf50, TOB1-AS1, RNU6-118P, MIR185, ADAD2, REX1BD, PLTP, MST1R, AGRN, SNORD35B, NIT1, PHYHIP, TAF1C, PFDN2, CA3-AS1, C1orf74, MIR6786, TMEM179B, MTAP, H3C8, SPSB1,
TMEM185B, LINC00112, COQ8B, H4C12, SEMA3C, CT62, MICALL1, DDB2, HAPSTR1, PTK6, LINC00479, TBC1D10B, MIR326, FOXO6, PTPN6, H1-5, SLC4A8, MIR6814, FEM1B, EDC4, SLC38A2, PPP1R9B, CASKIN2, RNA5SP143, ANTKMT,
ZBTB7B, ITPKC, SLC12A9-AS1, CTNND1, RNA5SP151, AGAP2-AS1, MIR1248, SNORA81, PLS1, LINC02482, GCAT, MIR4740, RNU6-117P, PCYT2, CA2, TRIM65, CD27, GLI4, SPACA6-AS1, SNX33, LINC00163, ZFP90, MIEF1, SPACA6, ISG15,
C1orf159, MIR6882, TNFRSF1A, MIR301B, MIR130B, MIR125A, MIR320A, RPSA, POLR3D, KLK12, MIR4492, RN7SL688P, MIR4252, GOLGA7B-DT, RNU6-193P, MIR7109, LINC01220, MAPKBP1, FBLN1, ARHGEF4, ELF4, LGALS7, ZNF282, MIRLET7E, ABCB8,
MADD, MPC1, MIR99B, TFAP2A-AS1, MIR135B, CCDC88B, TIMM17B, HES4, SNORA6, SLC35A2, GOLGA7B, SCD, BMF-AS1, NICN1, CS, SCAMP4, TMOD4, ESS2, GPC1, CHMP4A, ADAT3, CATSPERH, BABAM1, PQBP1, SNORD42B,
LYPD3, ZFP36, VPS51, UTP3, RNU6-317P, SDC1, YBX1, LINC02901, GSC2, RBBP6, LINC01932, KRT17, FKBP7, MYB, SERPINB10, BICDL2, RNU2-25P, DNASE1L2, N4BP3, NFATC4, RAPGEF3, PLEKHA3, SNORA63, HES1, MIR7155,
THAP11, PFDN5, DEAF1, H3C11, DNAJC4, CRYZL1, HYAL1, PPFIA3, C19orf33, CORT, BTBD18, GALNT6, ZBTB7A, RNU7-1, SPTSSB, MLH3, BMF, CTCF, C6orf132, LINC01792, SLC34A3, MIR1282, SNORA62, POR, TNIP1,
E4F1, H2BC15, ILF3, EEF2K, NR1D1, PPM1G, RN7SL2, H2AC16, LINC02169, C19orf73, SLC16A5, MIRLET7A3, MPND, NOP53, LIPE, CARM1, H4C13, STARD5, MIDEAS, SNORA4, FLT3LG, TMCO1, USF1, TMEM150A, ILF3-DT,
FAAP20, ITSN1, USP39, ISL1, RPL23A, H4C11, MIR6769B, RNU6-927P, MATN4, RN7SL146P, P2RX4, KLK4, UFSP1, RNU4ATAC15P, PRELID3B, IL20RA, H2AC15, SPRY4-AS1, TMC3-AS1, CAPS, SACK1G, RNASE7, RN7SKP78, UCK2, PRSS16,
STAP2, RNU6-20P, CHERP, RNF114, LINC01011, LINC00111, APOL6, NQO2, NRBP1, SLAMF9, BCAR1, CHML, CDK3, MIR150, ZNF696, MFAP2, ZNF362, CGRRF1, ACYP1, DHX8, MMP9, MIR6883, MIR4530, OVOL3, REEP5,
PEX11G, RNU2-31P, FOSB, ZNF747, DCPS, CDK5RAP3, CDKN2B, MIR4763, ABHD11, C12orf57, FBXL19, FBXL19-AS1, B3GNT5, ADAM15, SPRY4, S100A6, AMT, MIRLET7B, FMNL1, SLC9A1, RAB34, SNORD38A, SLPI, TSTD1, CAPN12,
MAOA, LINC00886, CSRNP1, THBD, PKD2L1, FDFT1, MED29, MIR4669, PAF1, RPAP3, MRPL38, H2AC17, CCDC124, H3C12, RN7SL820P, FABP5, ADNP, LINC01465, MIRLET7I, ZNF436-AS1, RINL, H2BC17, RRP1, RNU6-758P, CISH,
MAPKAPK3, ADNP-AS1, BCAT2, ZFYVE27, DBI, C2orf76, TSNARE1, ZNF689, UBE2H, ZNF436, B4GALT3, ELMO3, POLR1C, TUBA4B, LEMD1, ERI1, ZSWIM3, HDGF, SLC7A6OS, PRMT7, KIAA0930, ATP2C2, LINC01254, RBM14, RBM14-RBM4,
SOX12, RN7SL391P, MIOS, ECSIT, ZBTB7C, MTHFD2, HOXC12, ACOT8, SBF1, RNA5SP252, SLC7A11, TRIM72, LGALS1, C3, RNU4-39P, B4GALT2, SCNN1D, FCER1G, EXOC3L1, E2F4, PRSS8, LINC02868, PRR5-ARHGAP8, RN7SL684P, ATP6V0B,
FBRS, MATCAP1, SPEM1, ARRB1, RN7SL215P, HYPK, CLPP, ALKBH7, HROB, RN7SL743P, SNORD46, LINC01883, CDHR2, AGBL5, MIR6808, CHD3, LINC01291, MRI1, RNU6-450P, LRRC73, RBPJL, RN7SL346P, ZACN, TOP6BL, PPOX,
LINC01730, CCDC24, RNA5SP429, H2BC14
